Set: WP_FATTY_ACID_BETA_OXIDATION
Species: Homo sapiens
Database: MSigDB 2026.2.Hs, WikiPathways
Description: Fatty acid beta oxidation
Exact source: WP143

Members (34):
- ACADL (acyl-CoA dehydrogenase long chain)
- ACADM (acyl-CoA dehydrogenase medium chain)
- ACADS (acyl-CoA dehydrogenase short chain)
- ACADVL (acyl-CoA dehydrogenase very long chain)
- ACAT1 (acetyl-CoA acetyltransferase 1)
- ACSL1 (acyl-CoA synthetase long chain family member 1)
- ACSL3 (acyl-CoA synthetase long chain family member 3)
- ACSL4 (acyl-CoA synthetase long chain family member 4)
- ACSL5 (acyl-CoA synthetase long chain family member 5)
- ACSL6 (acyl-CoA synthetase long chain family member 6)
- ACSS2 (acyl-CoA synthetase short chain family member 2)
- CHKB (choline kinase beta)
- CPT1A (carnitine palmitoyltransferase 1A)
- CPT1B (carnitine palmitoyltransferase 1B)
- CPT2 (carnitine palmitoyltransferase 2)
- CRAT (carnitine O-acetyltransferase)
- DECR1 (2,4-dienoyl-CoA reductase 1)
- DLD (dihydrolipoamide dehydrogenase)
- ECHS1 (enoyl-CoA hydratase, short chain 1)
- ECI1 (enoyl-CoA delta isomerase 1)
- GCDH (glutaryl-CoA dehydrogenase)
- GK (glycerol kinase)
- GK2 (glycerol kinase 2)
- GPD2 (glycerol-3-phosphate dehydrogenase 2)
- HADH (hydroxyacyl-CoA dehydrogenase)
- HADHA (hydroxyacyl-CoA dehydrogenase trifunctional multienzyme complex subunit alpha)
- HADHB (hydroxyacyl-CoA dehydrogenase trifunctional multienzyme complex subunit beta)
- LIPC (lipase C, hepatic type)
- LIPE (lipase E, hormone sensitive type)
- LIPF (lipase F, gastric type)
- LPL (lipoprotein lipase)
- PNPLA2 (patatin like domain 2, triacylglycerol lipase)
- SLC25A20 (solute carrier family 25 member 20)
- TPI1 (triosephosphate isomerase 1)
